abducens nucleus development
Mus musculus, Gene Ontology annotations

The process whose specific outcome is the progression of the abducens nucleus over time, from its formation to the mature structure.

Identifier: GO:0021742
Parent terms: is a neural nucleus development; part of pons development
Aspect: biological process
Evidence codes: IMP mutant phenotype

Genes annotated directly (1):
- Atf2 (activating transcription factor 2): involved in, IMP PMID:21533046
